Organism: Mus musculus
Source: Mouse Genome Informatics, Mammalian Phenotype annotations of single-gene genotypes

Genes whose perturbation gives this phenotype (2):
- Errfi1 (ERBB receptor feedback inhibitor 1): Errfi1<tm1Gvw>/Errfi1<tm1Gvw> PMID:16087873
- Tnf (tumor necrosis factor): Tnf<Bpsm1>/Tnf<Bpsm1> PMID:26195802

Phenotype: accelerated temporomandibular joint osteoarthritis
earlier onset or more rapid progression of a degenerative condition of the temporomandibular joint that results from breakdown of joint cartilage and underlying bone; erosive lesions and joint space narrowing usually indicate acute or early changes, whereas sclerosis, flattening, subchondral cysts, and osteophytes may indicate late changes
Identifier: MP:0030332
Synonyms: accelerated TMJ osteoarthritis; early onset of temporomandibular joint osteoarthritis; precocious temporomandibular joint osteoarthritis; premature temporomandibular joint osteoarthritis
Parent terms: is a osteoarthritis; is a abnormal temporomandibular joint morphology
